PMC4226688-oncotarget-05-8355.pdf-3-Table 1 Can By ARID3B I ARID3B
Homo sapiens, Enrichr library Rummagene transcription factors

Study: PMC4226688
Set type: gene sets mined from supplementary tables of open-access papers
Resource: https://rummagene.com/

Genes (14):
- ADAM19 (ADAM metallopeptidase domain 19)
- CA9 (carbonic anhydrase 9)
- CCN4 (cellular communication network factor 4)
- CD44 (CD44 molecule (IN blood group))
- FN1 (fibronectin 1)
- HTATIP2 (HIV-1 Tat interactive protein 2)
- LIF (LIF interleukin 6 family cytokine)
- NOTCH2 (notch receptor 2)
- PROM2 (prominin 2)
- SFRP1 (secreted frizzled related protein 1)
- SMAD3 (SMAD family member 3)
- SNAI2 (snail family transcriptional repressor 2)
- SOX9 (SRY-box transcription factor 9)
- ST3GAL6 (ST3 beta-galactoside alpha-2,3-sialyltransferase 6)
